# L3 lethal

Organism: Caenorhabditis elegans
Source: WormBase phenotype annotations

Animals die at the L3 stage of the life cycle.

Genes whose perturbation gives this phenotype (3):
- pros-1 (Homeobox protein prospero homolog 1): (allele) WBPaper00028924
- W10C8.17 (ncRNA): (RNAi) WBPaper00005116
- pop-1 (Protein pop-1): (RNAi) WBPaper00005116

Identifier: WBPhenotype:0000419
Parent terms: is a late larval lethal; is a mid larval lethal
